Organism: Drosophila melanogaster
Source: Gene Ontology annotations
Aspect: biological process
Evidence codes: ISS sequence or structural similarity

Genes annotated directly (1):
- CG18745 (uncharacterized protein): involved in, ISS

Further genes annotated to more specific terms (10):
- ALiX (ALG-2 interacting protein X)
- Hrs (Hepatocyte growth factor regulated tyrosine kinase substrate)
- Hsp83 (Heat shock protein 83)
- Rab11 (Rab11)
- Rab27 (Rab27)
- Rab35 (Rab35)
- Rab7 (Rab7)
- Rop (Ras opposite)
- Stip1 (Stress induced phosphoprotein 1)
- Syx1A (Syntaxin 1A)

GO term: extracellular vesicle biogenesis
The assembly and secretion a set of components to form an extracellular vesicule, a membrane-bounded vesicle that is released into the extracellular region. Extracellular vesicles include exosomes, microvesicles and apoptotic bodies, based on the mechanism by which they are released from cells and differentiated based on their size and content.
Identifier: GO:0140112
Synonyms: extracellular vesicle assembly
Parent terms: is a cellular component biogenesis
Child terms with annotated genes: extracellular exosome biogenesis (10)
